# Ciliopathies

Organism: Homo sapiens
Source: Enrichr library DisGeNET
Set type: genes associated with a disease
Resource: https://www.disgenet.org

Genes (180):
ACVR2B, AGXT, AHI1, ALMS1, ANKS6, ARL13A, ARL13B, ARL6, ARMC8, ARMC9, ATR, B9D1, B9D2, BBS1, BBS10, BBS12, BBS2, BBS4, BBS5, BBS7, BBS9, BUB1B, C2CD3, CC2D2A, CCDC28B,
CCDC39, CCDC40, CCNO, CENPF, CEP104, CEP120, CEP164, CEP20, CEP290, CEP41, CEP55, CEP72, CEP83, CETN2, CFAP410, CFAP53, CFC1, CPLANE1, CRB2, CRELD1, CSPP1, DAP, DCDC2, DDX59, DNAAF1,
DNAAF11, DNAAF19, DNAAF2, DNAAF3, DNAAF4, DNAAF5, DNAH11, DNAH5, DNAI1, DNAI2, DNAL1, DRC1, DRC2, DRC4, DYNC2H1, DYNC2I1, DYNC2I2, DYNC2LI1, DYNLT2B, EVC, EVC2, EXOC3L2, FAM161A, GDF1, GLI1,
GLI3, GLIS2, HNF1B, HYDIN, HYLS1, IFT122, IFT140, IFT172, IFT43, IFT52, IFT54, IFT80, IFT81, IFT88, IGF1, INPP5E, INVS, IQCB1, JBS, KCTD13, KIAA0586, KIAA0753, KIF14, KIF7, LBR,
LCA5, LEP, LZTFL1, MAK, MAPKBP1, MCIDAS, MICAL3, MKKS, MKS1, MUC1, NEK1, NEK4, NEK8, NFKB1, NINL, NME8, NODAL, NPHP1, NPHP3, NPHP4, NRP1, ODAD1, ODAD2, ODAD3, OFD1,
PCM1, PDE6D, PKD1, PKD2, PKHD1, POC1A, POC1B, PRKCSH, PRKD1, RAB8A, RAF1, RCOR1, RFX1, RFX3, RNASE3, RPGRIP1, RPGRIP1L, RSPH1, RSPH4A, RSPH9, SBDS, SCLT1, SDCCAG8, SEC63, SLC41A1,
SPAG1, SUFU, TAPT1, TBC1D32, TCTN1, TCTN2, TCTN3, TGFB1, TMEM107, TMEM138, TMEM216, TMEM231, TMEM237, TMEM67, TNF, TNFSF14, TRIM32, TTC21B, TTC8, TULP1, TXNDC15, UMOD, USH2A, WDPCP, WDR19,
WDR35, XPNPEP3, ZIC3, ZMYND10, ZNF423
